Disease: acute lymphoblastic leukemia
Species: Caenorhabditis elegans
Database: Alliance of Genome Resources disease annotations
Description: A acute leukemia that is characterized by over production of lymphoblasts.
Identifier: DOID:9952
Synonyms: acute lymphoblastic leukaemia; acute lymphoblastic leukemia, adult; acute lymphoblastic leukemia, L1; acute lymphoblastic leukemia, L2; acute lymphoblastic leukemia, Philadelphia-positive; acute lymphocytic leukaemia
Parent terms: is a acute leukemia
Child terms with annotated genes: childhood acute lymphocytic leukemia (1); B-cell acute lymphoblastic leukemia (43); T-cell acute lymphoblastic leukemia (18); adult acute lymphocytic leukemia (3)
Evidence codes: IEA electronic annotation; IMP mutant phenotype

Associated genes (144):
- C28G1.6 (RING-type domain-containing protein): implicated via orthology, IEA based on MEFV (Hsa)
- C45B11.6 (Epoxide hydrolase): implicated via orthology, IEA based on EPHX1 (Hsa)
- C48E7.6 (Chondroitin sulfate proteoglycan 4): marker via orthology, IEA based on CSPG4 (Hsa)
- cbp-1 (Protein cbp-1): implicated via orthology, IEA based on CREBBP (Hsa)
- ced-9 (Apoptosis regulator ced-9): marker via orthology, IEA based on BCL2 (Hsa) | implicated via orthology, IEA based on BCL2L1 (Hsa)
- ces-2 (Transcription factor ces-2): implicated, IMP (n732) PMID:8700229
- cyd-1 (G1/S-specific cyclin-D): marker via orthology, IEA based on CCND1 (Hsa)
- cyp-13A1 (Putative cytochrome P450 CYP13A1): marker via orthology, IEA based on CYP3A5 (Hsa) | implicated via orthology, IEA based on CYP3A5 (Hsa)
- cyp-13A10 (Putative cytochrome P450 CYP13A10): implicated via orthology, IEA based on CYP3A5 (Hsa) | marker via orthology, IEA based on CYP3A5 (Hsa)
- cyp-13A11 (Cytochrome P450): marker via orthology, IEA based on CYP3A5 (Hsa) | implicated via orthology, IEA based on CYP3A5 (Hsa)
- cyp-13A12 (Cytochrome P450): implicated via orthology, IEA based on CYP3A5 (Hsa) | marker via orthology, IEA based on CYP3A5 (Hsa)
- cyp-13A2 (Putative cytochrome P450 CYP13A2): marker via orthology, IEA based on CYP3A5 (Hsa) | implicated via orthology, IEA based on CYP3A5 (Hsa)
- cyp-13A3 (Putative cytochrome P450 CYP13A3): implicated via orthology, IEA based on CYP3A5 (Hsa) | marker via orthology, IEA based on CYP3A5 (Hsa)
- cyp-13A4 (Putative cytochrome P450 CYP13A4): implicated via orthology, IEA based on CYP3A5 (Hsa) | marker via orthology, IEA based on CYP3A5 (Hsa)
- cyp-13A5 (Putative cytochrome P450 CYP13A5): implicated via orthology, IEA based on CYP3A5 (Hsa) | marker via orthology, IEA based on CYP3A5 (Hsa)
- cyp-13A6 (Putative cytochrome P450 CYP13A6): implicated via orthology, IEA based on CYP3A5 (Hsa) | marker via orthology, IEA based on CYP3A5 (Hsa)
- cyp-13A7 (Putative cytochrome P450 CYP13A7): implicated via orthology, IEA based on CYP3A5 (Hsa) | marker via orthology, IEA based on CYP3A5 (Hsa)
- cyp-13A8 (Putative cytochrome P450 CYP13A8): marker via orthology, IEA based on CYP3A5 (Hsa) | implicated via orthology, IEA based on CYP3A5 (Hsa)
- cyp-13B1 (Putative cytochrome P450 cyp-13B1): implicated via orthology, IEA based on CYP3A5 (Hsa) | marker via orthology, IEA based on CYP3A5 (Hsa)
- cyp-13B2 (Cytochrome P450): implicated via orthology, IEA based on CYP3A5 (Hsa) | marker via orthology, IEA based on CYP3A5 (Hsa)
- cyp-14A2 (CYtochrome P450 family): implicated via orthology, IEA based on CYP2D6 (Hsa)
- cyp-14A3 (CYtochrome P450 family): implicated via orthology, IEA based on CYP2D6 (Hsa)
- cyp-14A5 (CYtochrome P450 family): implicated via orthology, IEA based on CYP2D6 (Hsa)
- cyp-23A1 (CYtochrome P450 family): implicated via orthology, IEA based on CYP2B6 (Hsa), CYP2D6 (Hsa)
- cyp-25A3 (Cytochrome P450): marker via orthology, IEA based on CYP3A5 (Hsa) | implicated via orthology, IEA based on CYP3A5 (Hsa)
- cyp-25A4 (Cytochrome P450): marker via orthology, IEA based on CYP3A5 (Hsa) | implicated via orthology, IEA based on CYP3A5 (Hsa)
- cyp-33A1 (CYtochrome P450 family): implicated via orthology, IEA based on CYP2B6 (Hsa), CYP2D6 (Hsa)
- cyp-33B1 (CYtochrome P450 family): implicated via orthology, IEA based on CYP2B6 (Hsa), CYP2D6 (Hsa)
- cyp-33C1 (CYtochrome P450 family): implicated via orthology, IEA based on CYP2B6 (Hsa), CYP2D6 (Hsa)
- cyp-33C11 (CYtochrome P450 family): implicated via orthology, IEA based on CYP2B6 (Hsa), CYP2D6 (Hsa)
- cyp-33C12 (CYtochrome P450 family): implicated via orthology, IEA based on CYP2B6 (Hsa)
- cyp-33C2 (CYtochrome P450 family): implicated via orthology, IEA based on CYP2B6 (Hsa), CYP2D6 (Hsa)
- cyp-33C3 (CYtochrome P450 family): implicated via orthology, IEA based on CYP2B6 (Hsa), CYP2D6 (Hsa)
- cyp-33C4 (CYtochrome P450 family): implicated via orthology, IEA based on CYP2B6 (Hsa), CYP2D6 (Hsa)
- cyp-33C5 (CYtochrome P450 family): implicated via orthology, IEA based on CYP2B6 (Hsa), CYP2D6 (Hsa)
- cyp-33C6 (CYtochrome P450 family): implicated via orthology, IEA based on CYP2B6 (Hsa), CYP2D6 (Hsa)
- cyp-33C7 (CYtochrome P450 family): implicated via orthology, IEA based on CYP2B6 (Hsa), CYP2D6 (Hsa)
- cyp-33C8 (CYtochrome P450 family): implicated via orthology, IEA based on CYP2B6 (Hsa), CYP2D6 (Hsa)
- cyp-33C9 (CYtochrome P450 family): implicated via orthology, IEA based on CYP2B6 (Hsa), CYP2D6 (Hsa)
- cyp-33D1 (CYtochrome P450 family): implicated via orthology, IEA based on CYP2B6 (Hsa), CYP2D6 (Hsa)
- cyp-33D3 (CYtochrome P450 family): implicated via orthology, IEA based on CYP2B6 (Hsa), CYP2D6 (Hsa)
- cyp-33E1 (CYtochrome P450 family): implicated via orthology, IEA based on CYP2B6 (Hsa), CYP2D6 (Hsa)
- cyp-33E2 (CYtochrome P450 family): implicated via orthology, IEA based on CYP2B6 (Hsa), CYP2D6 (Hsa)
- cyp-34A1 (CYtochrome P450 family): implicated via orthology, IEA based on CYP2B6 (Hsa), CYP2D6 (Hsa)
- cyp-34A10 (CYtochrome P450 family): implicated via orthology, IEA based on CYP2B6 (Hsa), CYP2D6 (Hsa)
- cyp-34A2 (CYtochrome P450 family): implicated via orthology, IEA based on CYP2B6 (Hsa), CYP2D6 (Hsa)
- cyp-34A5 (CYtochrome P450 family): implicated via orthology, IEA based on CYP2B6 (Hsa), CYP2D6 (Hsa)
- cyp-34A6 (CYtochrome P450 family): implicated via orthology, IEA based on CYP2B6 (Hsa), CYP2D6 (Hsa)
- cyp-34A7 (CYtochrome P450 family): implicated via orthology, IEA based on CYP2B6 (Hsa), CYP2D6 (Hsa)
- cyp-34A8 (CYtochrome P450 family): implicated via orthology, IEA based on CYP2B6 (Hsa), CYP2D6 (Hsa)
- cyp-34A9 (CYtochrome P450 family): implicated via orthology, IEA based on CYP2B6 (Hsa), CYP2D6 (Hsa)
- cyp-35A1 (CYtochrome P450 family): implicated via orthology, IEA based on CYP2B6 (Hsa), CYP2D6 (Hsa)
- cyp-35A2 (CYtochrome P450 family): implicated via orthology, IEA based on CYP2B6 (Hsa), CYP2D6 (Hsa)
- cyp-35A3 (CYtochrome P450 family): implicated via orthology, IEA based on CYP2B6 (Hsa), CYP2D6 (Hsa)
- cyp-35A4 (CYtochrome P450 family): implicated via orthology, IEA based on CYP2B6 (Hsa), CYP2D6 (Hsa)
- cyp-35A5 (CYtochrome P450 family): implicated via orthology, IEA based on CYP2B6 (Hsa), CYP2D6 (Hsa)
- cyp-35B1 (CYtochrome P450 family): implicated via orthology, IEA based on CYP2B6 (Hsa), CYP2D6 (Hsa)
- cyp-35B2 (CYtochrome P450 family): implicated via orthology, IEA based on CYP2B6 (Hsa), CYP2D6 (Hsa)
- cyp-35B3 (CYtochrome P450 family): implicated via orthology, IEA based on CYP2B6 (Hsa), CYP2D6 (Hsa)
- cyp-35C1 (CYtochrome P450 family): implicated via orthology, IEA based on CYP2B6 (Hsa), CYP2D6 (Hsa)
- cyp-35D1 (putative cytochrome P450 cyp-35D1): implicated via orthology, IEA based on CYP2B6 (Hsa), CYP2D6 (Hsa)
- cyp-36A1 (putative cytochrome P450 CYP36A1): implicated via orthology, IEA based on CYP2B6 (Hsa), CYP2D6 (Hsa)
- dach-1 (CYtochrome P450 family): implicated via orthology, IEA based on CYP2B6 (Hsa), CYP2D6 (Hsa)
- daf-18 (Phosphatidylinositol 3,4,5-trisphosphate 3-phosphatase and dual-specificity protein phosphatase daf-18): implicated via orthology, IEA based on Pten (Mmu)
- dhfr-1 (Putative dihydrofolate reductase): marker via orthology, IEA based on DHFR (Hsa) | implicated via orthology, IEA based on DHFR (Hsa)
- dpyd-1 (Dihydropyrimidine dehydrogenase): implicated via orthology, IEA based on DPYD (Hsa)
- egl-38 (Paired box protein 5 homolog): implicated via orthology, IEA based on PAX5 (Hsa)
- ercc-1 (ERCC1-like central domain-containing protein): implicated via orthology, IEA based on ERCC1 (Hsa)
- F43C11.8 (RING-type domain-containing protein): implicated via orthology, IEA based on MEFV (Hsa)
- F56A4.3 (GST N-terminal domain-containing protein): implicated via orthology, IEA based on GSTP1 (Hsa)
- F56A4.4 (GST N-terminal domain-containing protein): implicated via orthology, IEA based on GSTP1 (Hsa)
- F59F5.3 (Protein kinase domain-containing protein): implicated via orthology, IEA based on FLT3 (Hsa)
- glp-1 (glp-1/Notch intracellular domain): implicated via orthology, IEA based on Notch3 (Mmu)
- gpb-1 (Guanine nucleotide-binding protein subunit beta-1;WD_REPEATS_REGION domain-containing protein): implicated via orthology, IEA based on GNB1 (Hsa)
- gpi-1 (Glucose-6-phosphate isomerase): marker via orthology, IEA based on GPI (Hsa)
- gpx-3 (Glutathione peroxidase 3): implicated via orthology, IEA based on GPX1 (Hsa)
- gsr-1 (Glutathione reductase, mitochondrial): marker via orthology, IEA based on GSR (Hsa)
- gst-1 (Glutathione S-transferase P): implicated via orthology, IEA based on GSTP1 (Hsa)
- gst-10 (Glutathione S-transferase P 10;glutathione transferase): implicated via orthology, IEA based on GSTM1 (Hsa), GSTP1 (Hsa)
- gst-23 (Glutathione S-transferase): implicated via orthology, IEA based on GSTM1 (Hsa), GSTP1 (Hsa)
- gst-25 (Glutathione S-transferase): implicated via orthology, IEA based on GSTP1 (Hsa)
- gst-41 (glutathione transferase): implicated via orthology, IEA based on GSTP1 (Hsa)
- hap-1 (Inosine triphosphate pyrophosphatase): implicated via orthology, IEA based on ITPA (Hsa)
- hda-1 (Histone deacetylase 1): marker via orthology, IEA based on HDAC1 (Hsa), HDAC2 (Hsa)
- hda-3 (Histone deacetylase): marker via orthology, IEA based on HDAC1 (Hsa), HDAC2 (Hsa)
- hda-4 (Histone deacetylase 4): marker via orthology, IEA based on HDAC4 (Hsa)
- hil-3 (Histone H1.3): implicated via orthology, IEA based on H1-2 (Hsa)
- hil-4 (Histone H1.4): implicated via orthology, IEA based on H1-2 (Hsa)
- hil-5 (Histone H1.5): implicated via orthology, IEA based on H1-2 (Hsa)
- hil-6 (Putative histone H1.6): implicated via orthology, IEA based on H1-2 (Hsa)
- hmg-11 (HMG): implicated via orthology, IEA based on HMGA2 (Hsa)
- hxk-2 (Phosphotransferase): implicated via orthology, IEA based on HK1 (Hsa)
- hxk-3 (Phosphotransferase): implicated via orthology, IEA based on HK1 (Hsa)
- jhdm-1 (JmjC domain-containing histone demethylation protein 1): marker via orthology, IEA based on KDM2B (Hsa)
- jmjd-3.2 (JmjC domain-containing protein): implicated via orthology, IEA based on KDM6A (Hsa)
- let-60 (Ras protein let-60): implicated via orthology, IEA based on KRAS (Hsa); IEA based on KRAS (Hsa), NRAS (Hsa)
- lin-12 (lin-12/Notch intracellular domain): implicated via orthology, IEA based on Notch3 (Mmu)
- mec-6 (Mechanosensory abnormality protein 6): implicated via orthology, IEA based on PON1 (Hsa)
- mes-2 (Histone-lysine N-methyltransferase mes-2): implicated via orthology, IEA based on Ezh2 (Mmu)
- metr-1 (putative methionine synthase): implicated via orthology, IEA based on MTR (Hsa)
- mrp-1 (ABC-type glutathione-S-conjugate transporter): implicated via orthology, IEA based on ABCC2 (Hsa)
- mrp-2 (ABC-type glutathione-S-conjugate transporter): implicated via orthology, IEA based on ABCC2 (Hsa)
- mrp-7 (Multidrug resistance protein mrp-7): implicated via orthology, IEA based on ABCC2 (Hsa)
- mthf-1 (putative methylenetetrahydrofolate reductase (NADPH)): implicated via orthology, IEA based on MTHFR (Hsa)
- mtrr-1 (Methionine synthase reductase): implicated via orthology, IEA based on MTRR (Hsa)
- npp-14 (Nuclear pore complex protein 14): implicated via orthology, IEA based on NUP214 (Hsa)
- pag-3 (Zinc finger protein GFI1 homolog pag-3): marker via orthology, IEA based on GFI1B (Hsa)
- pax-2 (Paired box protein 2 homolog): implicated via orthology, IEA based on PAX5 (Hsa)
- pgp-1 (Multidrug resistance protein pgp-1): implicated via orthology, IEA based on ABCB1 (Hsa)
- pgp-12 (P-GlycoProtein related): implicated via orthology, IEA based on ABCB1 (Hsa)
- pgp-14 (P-glycoprotein 14): implicated via orthology, IEA based on ABCB1 (Hsa)
- pgp-2 (ABC-type xenobiotic transporter): implicated via orthology, IEA based on ABCB1 (Hsa)
- pgp-3 (Multidrug resistance protein pgp-3): implicated via orthology, IEA based on ABCB1 (Hsa)
- pgp-4 (P-GlycoProtein related): implicated via orthology, IEA based on ABCB1 (Hsa)
- pgp-5 (P-GlycoProtein related): implicated via orthology, IEA based on ABCB1 (Hsa)
- pgp-6 (P-GlycoProtein related): implicated via orthology, IEA based on ABCB1 (Hsa)
- pgp-7 (P-GlycoProtein related): implicated via orthology, IEA based on ABCB1 (Hsa)
- pgp-8 (P-GlycoProtein related): implicated via orthology, IEA based on ABCB1 (Hsa)
- pgp-9 (P-GlycoProtein related): implicated via orthology, IEA based on ABCB1 (Hsa)
- poml-2 (Arylesterase): implicated via orthology, IEA based on PON1 (Hsa)
- poml-3 (SMP-30/Gluconolactonase/LRE-like region domain-containing protein): implicated via orthology, IEA based on PON1 (Hsa)
- poml-4 (Arylesterase): implicated via orthology, IEA based on PON1 (Hsa)
- rcs-1 (RING-type domain-containing protein): implicated via orthology, IEA based on MEFV (Hsa)
- rpap-3 (RNA polymerase II-associated protein 3): implicated via orthology, IEA based on TTC12 (Hsa)
- snr-6 (putative small nuclear ribonucleoprotein E): marker via orthology, IEA based on SNRPE (Hsa)
- tag-123 (Transmembrane 9 superfamily member): marker via orthology, IEA based on TM9SF2 (Hsa)
- trt-1 (Telomerase reverse transcriptase): marker via orthology, IEA based on TERT (Hsa)
- tyms-1 (Thymidylate synthase): implicated via orthology, IEA based on TYMS (Hsa)
- unc-62 (Homeobox protein unc-62): implicated via orthology, IEA based on CUP9 (Sce)
- utx-1 (JmjC domain-containing protein): implicated via orthology, IEA based on KDM6A (Hsa)
- W01A11.1 (Epoxide hydrolase;Microsomal epoxide hydrolase): implicated via orthology, IEA based on EPHX1 (Hsa)
- wht-1 (ABC transporter ATP-binding protein/permease wht-1): marker via orthology, IEA based on ABCG2 (Hsa)
- wht-2 (ABC transporter domain-containing protein): marker via orthology, IEA based on ABCG2 (Hsa)
- wht-4 (ABC transporter domain-containing protein): marker via orthology, IEA based on ABCG2 (Hsa)
- wht-5 (ABC transporter domain-containing protein): marker via orthology, IEA based on ABCG2 (Hsa)
- wht-6 (ABC transporter domain-containing protein): marker via orthology, IEA based on ABCG2 (Hsa)
- wht-8 (ABC transporter domain-containing protein): marker via orthology, IEA based on ABCG2 (Hsa)
- xpd-1 (General transcription and DNA repair factor IIH helicase subunit XPD): implicated via orthology, IEA based on ERCC2 (Hsa)
- Y45G12C.3 (GST N-terminal domain-containing protein): implicated via orthology, IEA based on GSTP1 (Hsa)
- ZK1240.1 (RING-type domain-containing protein): implicated via orthology, IEA based on MEFV (Hsa)
- ZK1240.2 (RING-type domain-containing protein): implicated via orthology, IEA based on MEFV (Hsa)
- ZK1240.3 (RING-type domain-containing protein): implicated via orthology, IEA based on MEFV (Hsa)
- ZK1240.9 (RING-type domain-containing protein): implicated via orthology, IEA based on MEFV (Hsa)
- ztf-16 (Zinc finger protein ztf-16): implicated via orthology, IEA based on IKZF1 (Hsa)

Further genes annotated to more specific terms (28):
- abl-1 (F-actin binding domain-containing protein;Tyrosine-protein kinase;Tyrosine-protein kinase abl-1)
- bcl-11 (C2H2-type domain-containing protein)
- bet-1 (Bromodomain-containing protein bet-1)
- C01G5.5 (NADP-dependent oxidoreductase domain-containing protein)
- C07D8.6 (NADP-dependent oxidoreductase domain-containing protein)
- C56G3.2 (NADP-dependent oxidoreductase domain-containing protein)
- ceh-63 (Homeobox protein ceh-63)
- dkc-1 (Putative H/ACA ribonucleoprotein complex subunit 4)
- exc-15 (NADP-dependent oxidoreductase domain-containing protein)
- F53F1.2 (NADP-dependent oxidoreductase domain-containing protein)
- gsa-1 (Guanine nucleotide-binding protein G(s) subunit alpha)
- mlt-11 (Papilin)
- npp-10 (Nuclear pore complex protein Nup98)
- rig-6 (Contactin rig-6)
- rpl-10L (Large ribosomal subunit protein uL16)
- rpl-11.1 (Large ribosomal subunit protein uL5A)
- rpl-11.2 (Large ribosomal subunit protein uL5B)
- rpl-5 (Large ribosomal subunit protein uL18)
- sli-1 (E3 ubiquitin-protein ligase CBL)
- sta-1 (Signal transducer and activator of transcription 1)
- tag-290 (BPTI/Kunitz inhibitor domain-containing protein)
- tes-1 (uncharacterized protein)
- ver-1 (Protein ver-1)
- W01C8.5 (DM13 domain-containing protein)
- Y55F3BR.2 (BPTI/Kunitz inhibitor domain-containing protein;EB domain-containing protein)
- zag-1 (Zinc finger E-box-binding homeobox protein zag-1)
- ZC443.1 (NADP-dependent oxidoreductase domain-containing protein)
- zig-4 (Zwei Ig domain protein zig-4)
